# GO0051439 regulation of ubiquitin protein ligase activity involved in mitotic cell cycle

Organism: Homo sapiens
Source: miEAA, miRWalk GO mature

microRNAs (121):
hsa-let-7a-5p hsa-let-7b-5p hsa-let-7c-5p hsa-let-7d-5p hsa-let-7e-5p hsa-miR-1-3p hsa-miR-100-5p hsa-miR-103a-3p hsa-miR-106b-5p hsa-miR-107 hsa-miR-10a-5p hsa-miR-10b-5p hsa-miR-1180-3p hsa-miR-122-5p hsa-miR-1226-3p hsa-miR-1227-3p hsa-miR-1229-3p hsa-miR-1236-3p hsa-miR-124-3p hsa-miR-125b-5p hsa-miR-128-3p hsa-miR-1287-5p hsa-miR-1301-3p hsa-miR-1303 hsa-miR-130b-3p
hsa-miR-132-3p hsa-miR-140-3p hsa-miR-142-3p hsa-miR-148a-3p hsa-miR-148b-5p hsa-miR-149-5p hsa-miR-151a-3p hsa-miR-151a-5p hsa-miR-155-5p hsa-miR-15a-5p hsa-miR-15b-5p hsa-miR-16-5p hsa-miR-17-5p hsa-miR-181b-5p hsa-miR-183-5p hsa-miR-185-3p hsa-miR-185-5p hsa-miR-186-5p hsa-miR-188-5p hsa-miR-18a-3p hsa-miR-18a-5p hsa-miR-191-5p hsa-miR-192-5p hsa-miR-193b-3p hsa-miR-196a-5p
hsa-miR-19b-3p hsa-miR-200a-3p hsa-miR-20a-5p hsa-miR-212-3p hsa-miR-214-3p hsa-miR-215-5p hsa-miR-219a-5p hsa-miR-22-3p hsa-miR-221-3p hsa-miR-222-3p hsa-miR-23a-3p hsa-miR-23b-3p hsa-miR-24-3p hsa-miR-25-3p hsa-miR-26a-5p hsa-miR-26b-3p hsa-miR-26b-5p hsa-miR-27a-3p hsa-miR-27b-3p hsa-miR-296-3p hsa-miR-29c-3p hsa-miR-302d-3p hsa-miR-30a-5p hsa-miR-30b-5p hsa-miR-30c-5p
hsa-miR-30e-5p hsa-miR-31-5p hsa-miR-32-5p hsa-miR-320a-3p hsa-miR-320b hsa-miR-324-3p hsa-miR-324-5p hsa-miR-331-3p hsa-miR-340-5p hsa-miR-342-5p hsa-miR-346 hsa-miR-34a-5p hsa-miR-361-5p hsa-miR-375-3p hsa-miR-376a-3p hsa-miR-378a-3p hsa-miR-378a-5p hsa-miR-421 hsa-miR-423-3p hsa-miR-423-5p hsa-miR-425-5p hsa-miR-484 hsa-miR-590-3p hsa-miR-615-3p hsa-miR-663a
hsa-miR-671-5p hsa-miR-7-5p hsa-miR-744-3p hsa-miR-744-5p hsa-miR-760 hsa-miR-766-3p hsa-miR-769-3p hsa-miR-769-5p hsa-miR-874-3p hsa-miR-877-3p hsa-miR-877-5p hsa-miR-885-5p hsa-miR-92a-1-5p hsa-miR-92a-3p hsa-miR-92b-3p hsa-miR-93-3p hsa-miR-93-5p hsa-miR-940 hsa-miR-941 hsa-miR-98-5p hsa-miR-99a-5p
